Organism: Candida albicans SC5314
Source: Gene Ontology annotations
Aspect: biological process
Evidence codes: IBA biological aspect of ancestor; IMP mutant phenotype

Genes annotated directly (1):
- ERG11 (sterol 14-demethylase): acts upstream of or within, IMP PMID:25666149

Genes annotated directly: involved in, IBA (8):
- CAALFM_C602720CA (uncharacterized protein)
- CAALFM_C302580CA (uncharacterized protein)
- CAALFM_C103140WA (uncharacterized protein)
- VPS11 (tethering complex subunit)
- PEP3 (tethering complex subunit)
- BOI2 (Boi2p)
- CAALFM_C603520CA (uncharacterized protein)
- CAALFM_C105980WA (1-phosphatidylinositol 4-kinase)

Further genes annotated to more specific terms (1):
ATG15

GO term: endosome organization
A process that is carried out at the cellular level which results in the assembly, arrangement of constituent parts, or disassembly of endosomes.
Identifier: GO:0007032
Synonyms: endosome organisation
Parent terms: is a vesicle organization; part of endomembrane system organization
Child terms with annotated genes: multivesicular body organization (1)
